Cnih3
Mus musculus, miEAA, miRTarBase mature

microRNAs (16):
mmu-miR-124-3p, mmu-miR-466e-5p, mmu-miR-466k, mmu-miR-466l-5p, mmu-miR-297c-5p, mmu-miR-466i-5p, mmu-miR-379-5p, mmu-miR-466d-5p, mmu-miR-511-3p, mmu-miR-466a-5p, mmu-miR-466p-5p, mmu-miR-1193-5p, mmu-miR-297b-5p, mmu-miR-1198-5p, mmu-miR-297a-5p, mmu-miR-1187
